# SOX10 (part 2 of 3)

Organism: Homo sapiens
Source: Harmonizome dataset MotifMap Predicted Transcription Factor Targets
Set type: transcription factor
Association: target gene-transcription factor associations predicted using known transcription factor binding site motifs
Measurement: association by computational motif search

SRY (sex determining region Y)-box 10. This gene encodes a member of the SOX (SRY-related HMG-box) family of transcription factors involved in the regulation of embryonic development and in the determination of the cell fate. The encoded protein may act as a transcriptional activator after forming a protein complex with other proteins. This protein acts as a nucleocytoplasmic shuttle protein and is important for neural crest and peripheral nervous system development. Mutations in this gene are associated with Waardenburg-Shah and Waardenburg-Hirschsprung disease. [provided by RefSeq, Jul 2008] (NCBI Entrez Gene Database, 6663)

Genes, continued:
MIR4654 OR52B2 MIR380 TERF2IP ZNF574 OR6C3 CYB5R1 PRPF8 MBP ZNF805 ANGPTL4 B9D1 KCNE3 CNGA4 FUT8 TMX2 SLC1A5 ADCY7 NOSIP SLC25A3 CHIT1 UCN TRIM6-TRIM34 LOC338963 OIT3
SPRY2 SCN1B CEP68 ZFYVE26 FCER2 SCGB1C1 GPATCH2 ARHGAP5-AS1 TRAV20 PHAF1 CRY2 YAF2 P3H3 WNT3 RABGGTB TRMT1 MAPRE3 SMAD2 C1orf94 OR4F6 LENG1 PDHX PIK3IP1 PFDN4 GKN2
DDIT4 RNF186 VIM MIR4720 PPFIBP1 NBPF10 SNORA27 MRPL21 SPOCK2 MIPOL1 SUN5 SNORA40 DDX12P HADHB SNRPD3 GPR61 ADSS1 FXYD3 GPR45 KLHDC8A GAS2 ITPR2 CSPG4 DENND4A COL18A1-AS2
TXNRD2 ANKDD1A NR2F2 SRRM2 RGS9 ZCCHC24 MIR708 MUC6 CYP1B1 CGNL1 EHF HIF3A HPN-AS1 FAM186A ZFPM1 PAPSS2 ZC3H12A BCL7A AVIL DEFB123 ZNF764 MMP12 UTP18 ESPN SOCS2-AS1
WBP1L EPB41L5 DNAAF10 PLA2G4E PDE9A PLEKHA6 C10orf71 FAH KAZALD1 VAMP8 NRXN1 APOB DTNA MIR4743 CEP250 MINPP1 TOX3 ZNF343 TMEM39B KLF6 PLCB2 AP4E1 KCNJ16 PPM1A FBXO22 FBXO22-AS1
KRT23 ARID3A SV2A OPTC EFCAB11 LHFPL6 LOC284865 DIABLO SEPTIN10 ZC2HC1C SLC35G6 FSAF1 MEIS1-AS3 IFNG FAM149B1 RBM11 PPM1B TMEM170A COQ5 ANGPTL1 MRC2 MIR658 ARHGAP32 CLCNKB STAMBPL1
TSPAN11 DTL PROSER1 SFI1 MIR802 MIR4317 OR5M10 TBX5 POMT2 MPPED2 CDC42EP3 ZSWIM5 DRD2 BACE2 PDZK1IP1 USP39 YDJC PTPRU SH2D7 RAPGEF3 SYCP1 MCRS1 FABP1 LGR4 PTPRH
H1-9P LRRC10 ZNF667-AS1 PRH1-PRR4 REXO2 HELLS TDG SLC5A12 MIR147B GJA3 OR5T3 ZNF420 METTL13 SLC25A33 GRAP2 C2orf81 GMIP SAMD1 LPAR3 SMAP2 C11orf42 ZNF281 RAB8A MIA3 TMEM121
PEX16 NFATC4 NRIP1 KRT32 STARD10 YBX3 CMIP ZZZ3 ZRANB2-AS1 NPFF MIR4714 MIR4740 FBXO47 GABARAPL2 TSPYL3 SIX4 NDST2 PTPRM NARS2 NFIA AMOTL1 IL18BP PSMC1 RPS6KC1 MIR9-1HG
ZSWIM8 MIR4302 USP44 SPMAP1 OSBP CDRT7 DCAF6 PARVA HSPB2 HCST INSYN1 EMC8 FAM111A TMEM255B CRTAC1 SYNPO2L SPTBN5 RNASEL HABP2 HPS4 ZNF818P CNOT12 AGBL1 LOC283731 ATP5MC2
LUZP2 INHBE EIF2D OLFM2 IFIT3 ARHGEF16 OSBPL7 PPDPF LAMC2 MSMB SLC8A3 HNRNPUL2-BSCL2 LIG1 SNRPD2P2 AQP9 MIR3158-2 CD5 DRG2 NARS1 LOC100287944 ATM SERPINA12 CFHR1 TMEM97 OR10T2
TRD LOC100131626 CCDC86 NAA30 GAD2 ZNF33A NIT1 TCF12 FXYD5 EIF2B4 TTC6 ATP6V0C CDH23 ZZEF1 ERO1B GPRC5C NCOA6 CILP2 IRF9 ANKRD36BP1 TCIRG1 SMARCD2 ATP4B NCF4 DNM3
SYT17 FOSB BPIFA1 NUP107 MIR4794 KCNG1 UNC13D SLC35D1 SPACA3 HCRTR1 TANC2 PTPRCAP FAAH PRDX6 COX6B2 PDPN CDC45 FRMD6-AS2 MTARC1 HSD11B1 ADAM10 GALNT2 SMYD2 LINC00658 MIR4301
TP53I13 FLII RIMKLB ITIH5 ITGA5 SIX1 IL1R1 TBC1D21 TMEM91 TXLNA ZRANB1 EML3 CD247 HDGFL2 EML6 TMEM72 UCHL3 TAB1 LINC02898 PHGDH LIPG RNF34 SCAPER NXN SNX21
TGIF2-RAB5IF SLC47A1 H3C14 RTN1 MSANTD2 TOMM20L CYRIA OR52E8 KCTD4 EIF3F DUOX2 OR10K1 SLC35G1 RASGRF1 TAS2R14 KIRREL3-AS2 SCGB2A1 ADA PHACTR3 BCR ARSG G6PC3 AFG2B MBNL2 CYP26C1
CREB3L4 CAD GP6 NTSR2 TSN ASH1L OR4X1 OLIG1 CALM3 PDCD2L RGS2 COX11 PIK3C3 GPHB5 OLFML3 MIR628 MAFG-AS1 TCEANC2 DNMT3B CALML4 LINC00052 BLCAP SNORD105 NR1H4 HTR7P1
ZNF687 GBF1 SNORD114-30 CCDC178 PAN2 KDM4A NPEPL1 CEP164 GSTM4 MIR5010 WARS1 UNK PRIM1 CASS4 C1QL2 SRRD KL CDC7 KCNH4 PNPO FLRT2 CREM DIPK1A C15orf32 LTN1
OAZ2 CYP4F3 OR4B1 CKS1B CDKL1 SNORA62 CHD3 ZNF593 SNRPA1 PPP2R2D CYP2C9 GADD45A IGSF9 RRAGC CTAGE1 NEUROD2 FCGRT MYH4 RUNX1-IT1 IFI6 GREM2 USP34 FHL3 TSPEAR-AS2 RBM4
AGO3 NTN1 CDKN1C UFD1 NEU3 LYPD8 SLC24A4 ACTMAP PLEKHM1 ABCA6 ARL6IP4 APAF1 GINS2 TRAPPC3 VPS51 LINGO3 KRT16 RBM26 DNAAF1 PDE4DIP CAMKK1 MIR1343 ABCC1 CCDC93 LTB4R2
ORMDL3 LGALS3BP FASLG JMJD6 PKNOX2 PCED1B LCOR RNF113B RPRML ZNF530 TCP11L1 CRAMP1 PRKG1-AS1 ARHGAP42 EHD2 TOP3B KATNAL1 XCL1 CRABP2 WAPL SH3GL1 ELP2 BCL2L10 REG3G BRSK1
MAPK1 GART LOC283070 CMTM3 MAP3K7CL ASXL3 GCKR SMAD6 SLC44A3 PBX1 LRP4-AS1 EEIG2 ZNF263 CCDC73 OR51T1 GIPR ATF7IP SAMD13 ANXA8 BIVM SLC16A5 HSPA12A ESRRB MAFB TOB1-AS1
SLC1A2 LGR6 WDR11 MDP1 MIR4762 SLC16A7 TPM4 ZFHX2 HELZ CCDC32 YPEL5 OR4D9 SPRR2E USP43 MIR4515 U2AF1L4 PAQR7 CA4 SLC1A4 LOC729950 CYB561D1 OR8J1 SNORA70 PHF5A ST8SIA2
EEF1DP3 NIBAN3 CASZ1 NPTXR NEK7 SYNGR2 NUP133 MIR3685 OGA AKAP6 COX14 FOXD3 RTRAF LINC01549 SULT1C4 SLC66A1 COA4 EVI2B GABRD OR5E1P RAB20 AFF3 VAMP2 SNORD114-19 GREM1
THUMPD1 DNAJA4 CYP2J2 CCL4 TTC27 MIR548AA2 SNRNP40 THY1 CREBL2 WNT5B ZNF423 RNF115 MIR4711 NME1-NME2 LRRC27 IL19 INO80C ECHDC3 MIR4518 ERO1A PUS3 TRPM2 YIF1B CCDC47 OR4D2
WFDC3 FLVCR1 MIR1539 UXS1 CPSF4L ELMOD3 EDEM3 GIPC1 MIR603 KRT86 RAB27B ANKRD33 CD101 LINC02716 MIR4508 TEX9 ST8SIA3 GSKIP MFSD6L TCAM1P TRIM54 ADGRG1 CECR2 NHERF2 ACSS3
SLCO1A2 CKMT1A CUX2 WDR59 ISM2 FANCM SCG3 OR1I1 MIR210HG SHANK2 PRR14 DIS3L TRAPPC5 KATNBL1 VASP KLK7 HNRNPR EHD1 PPP1R13B-DT CCL18 BCL6B CA6 YWHAH-AS1 NCCRP1 TCF7L2
MALT1 TAS2R8 IL18RAP MAP3K9 TRAPPC2L PRPF38B PKP2 PRKCB CCNE1 KRT34 BAZ2A NUP85 PIH1D1 FHL2 SELENOH SEPTIN3 GPR25 MRPL39 LOC100288778 EML1 DDX28 MAT2A MIR4761 PLEKHA8P1 USP3
CDK5R1 SLC71A1 ZAP70 ART1 UEVLD TRIM5 CTSD CERNA1 ACTG2 GATM TEX26 LAMTOR2 PRMT1 FCGR1BP EEF1AKMT3 IFITM1 SERPINB10 SPRED2 USP3-AS1 STARD5 PZP2P STAP2 ATXN2 HCRT RFX4
SMAD4 NCOA1 HACD3 KCNH5 AQP10 ORC6 CALCOCO1 PAXBP1-AS1 RLBP1 MIR5692C2 TNFAIP8L2-SCNM1 BEST1 THOP1 CDHR1 CPD TUBAL3 SLC5A4 NR1D1 TSPAN14 MEX3B PGAM1 CD276 RCOR1 PPP6R3 RNF19B
ZBTB17 AQR KRTAP9-6 SS18 RCCD1 CCL11 GPHN OTUD3 ARL5C IST1 FAM178B ADCY9 CHI3L1 KRT40 GGA2 BLID STARD13 CNTNAP4 LGALS12 RAB37 CENPV DIP2C SCUBE2 HEXIM2 EHD4
GNAS-AS1 VRK3 FBF1 ASTN1 XPO4 OR2B11 A2ML1 SETBP1 SLC25A47 CST3 PPP1R37 LCK FOXI2 ABHD1 CENPT RECQL UBE3B MAT1A PSAP HPCAL1 TMT1A LINC00467 CFAP251 CDC42BPB LINC00907
TMEM98 PSMD3 SFTPD RAB39A GJA4 SHMT1 KRTAP20-4 NXPH4 LINC00624 PSKH1 SLC41A1 CD63 ATP6V0B CCT7 ZC3H12C CRIPT NFS1 NEDD4 MKNK1 LINC00272 LOC148709 DEXI TIMM23 BRWD1-AS1 URI1
EMP2 CAMK2G CAPS2 ATP4A DUOX1 SLC17A8 SKIC8 C1R SIGIRR TMEM256 KCNJ5 CHST11 WT1 PML ACOT11 WNK4 OR1S2 DOC2A USP48 C10orf88 CFHR2 SNX27 ANKFN1 RNF43 MYO16
LYRM1 MIR3618 AP1G1 C1orf21 CENPS HTR2A BMPR1A SYF2 SLC43A1 ILF2 MIR759 LOC283922 MIPEP MIR5694 BCL2 RALGAPB MIR1253 IL11 RPL26 CYP11A1 HAL OR2T1 RBM7 C12orf60 MYZAP
TCN2 HSD11B2 VPS11 KRTAP19-8 UBASH3A TMEM80 EXD2 S100A6 RAB30 GTF3C2 GALK2 SELENOI IFT38 POLR3GL LPXN GARIN6 PRRC2C OR56A3 PITPNB EPG5 TNKS2 SFT2D2 SP7 TAF1A MIR103A2
THTPA PRPF40B AGBL2 RAB38 LYZL1 MEIOC BCO2 PIF1 TULP3 PSMD11 LHB ATP5F1E UPB1 ATF5 GARIN2 REG1A POLA2 SYS1 S100A1 OR10J1 SMAGP RGL3 MIR499B PCNX3 BTBD7
C14orf132 PPM1N LINC00900 HENMT1 CCDC88B PDZK1 CR2 CEP295 RPIA SNORA52 LINC00642 MIR4263 DPYSL5 MEG9 MADD ZNF382 LINC00841 WHAMM ANO4 LOC388942 APPL2 MAP2K5 PRPF19 SLC15A1 TTC28-AS1
GVINP1 SARS2 MIR4742 C1QTNF1-AS1 MYL12A TMC8 NTN5 OR52A1 MIR548F1 OASL ZNF143 MFRP FH CLIP4 EPSTI1 MIR924HG ZFP82 KAT5 HBM ATG4C ZNF335 CCDC102B ATXN1L CIMIP5 CLUL1
ZDHHC22 F5 PI4KA MIR4420 OR10W1 ANG LINC00934 MAPDA FOXN3 RIC8B SPPL2B PARP16 MUC5AC AMPD3 LDAF1 UTP11 GABPB1-IT1 PVALB CRYM CRTC2 MRPL17 FXYD2 GNG2 DIAPH3 LINC00523
RCN2 SPATA13 SRGN C1orf146 PRKAB2 MIR5095 KANSL1-AS1 CDH4 MIR4778 HOXC11 MIR3156-2 CACNA1I SRP9 ZNF347 SEPT5-GP1BB LYSMD2 CACNG1 PARPBP AK2 TM6SF1 EPB41L3 EXOC7 LINC00331 SLX4IP LINC00626
OGFOD1 RUBCNL IQCH-AS1 SNRNP200 KCTD17 PHKB CST8 SAMSN1-AS1 TSC22D1 MIR3115 SSX2IP UGGT2 CACNA1H NDUFAF1 SLC6A13 NRG3 DIXDC1 GPR158-AS1 THNSL2 OR10H1 OLIG2 CARS1 MIR4756 PAWR C1orf53
KRT19 MEIS3 CAPN2 CYMP VRTN AOC3 ALPL RPL23A HIPK3 RNFT2 PYROXD1 HIRIP3 SNRPF KLHL25 NEURL4 DESI1 CCDC85A GET1 HAX1 SMTNL2 SRL SPART-AS1 SLC7A7 ATP10A UNC5B-AS1
RPN2 MEMO1 ZC3H14 MMP28 MIR3192 PFN1 BBOX1 JMJD1C-AS1 MIR1976 PRMT3 SEL1L PAQR6 PDXP LINC00639 LRFN5 CLCNKA NUCKS1 MCM5 MC2R LINC00911 ATP5MJ RPS2 FXYD4 PLEKHG3 ANO9
LRRC3C MLLT11 TRIM37 IL24 ACTR1B CCDC124 OR56A5 SLC12A4 BHLHE23 LZTS3 SYNE4 CCDC196 OR51S1 TSFM TTI1 CASQ2 DDHD1 BEND5 RNPC3 SOX11 STAM EIF4EBP2 TRAF6 TBC1D22A GRIA4
PCOTH BBS10 VEZT PDCL3 FGF7 GZF1 EPB41 MICU1 ITFG2 TMPRSS5 HNRNPM CHRDL2 CYLD BLOC1S6 SMARCC2 APOA5 SVBP ALOXE3 KIF21B SDR39U1 FREM2 SNORA71C DIPK1C KPTN TRIM28
MIR4432 ABHD3 C16orf95 GAS2L3 GRAMD4 LHCGR CHORDC1 ANKRD36C HNRNPUL1 XDH GABPB1 WFDC13 ABCC6P2 ADAMTS14 TUBB6 MIR100 KRT7 TMEM9B-AS1 COXFA4L2 PGA3 WBP1 RPS6KA1 C14orf119 TUFT1 VWA5B1
TMEM94 ADAMTS4 PSMC3IP AVPR1A OVOL1 IL38 PLA2G15 MLKL CDH2 STH BFAR ELAVL1 SRGAP1 NOMO2 CHD9 EP400 CDYL2 CDON CPLANE2 SOS2 TAF12 SLC9A4 ISG20L2 SNORD119 RGS6
C1orf87 LRCH1 WASHC4 HADHA MIR938 ETFA TBK1 PCSK9 YOD1 SUDS3 SLC68A1 NPS SLC20A1 MIR100HG SSBP4 STMN1 USP33 G2E3 LINC00838 ARID3B CCDC24 MIR4296 PIGK MIR4526 M6PR
ANO2 DENND2D KDELR3 NSUN6 DAPK2 ETFBKMT BIN2 UCHL5 DHRS4 CAMSAP3 AADACL3 KCNC1 HOXB7 HMOX2 TECR TMEM183A MIR4503 NCLN CRLS1 NOLC1 HNRNPU IFI16 ATXN3 CLMN ZNF699
AP5B1 PRG3 PLAC9 WFDC2 NLRC4 MRPL23-AS1 COG2 UBTF DIDO1 C22orf46P MIR4306 PPP1R16B NUDT4 PDIA3 KRTAP4-11 SMAD3 ATP6V1E2 TMEM37 CYP4B1 ARHGAP9 HP1BP3 MIR622 OR5L2 MIR3646 DAOA-AS1
PADI6 ALKBH3 SNORD114-13 OR10J5 SKINT1L MIR4764 CCDC117 POLI MAZ SNORD88C FHAD1 PARP6 GRIN2B OR4E2 CSK ANP32A CHMP1B ALG8 FBXL8 TSSK3 ATP1A2 SLC30A10 RAD54L MIR4492 CEACAM20
DLEU7-AS1 HBBP1 NHLRC3 LINC00593 RABGGTA CCDC88C NKX2-2 PATE1 OTX2-AS1 SLC38A1 ZDHHC5 ZSWIM9 ALDOC SRP68 GRIK4 CYP2A13 PRR11 SMYD1 LOC643542 MSH4 EIF2AK3 EMP1 LOC399815 MMS19 MIR670
L3HYPDH KCTD15 SOAT2 IDH3A DCC GIT2 CABYR LOC221122 UBR4 WT1-AS CHURC1-FNTB UPK3A ASPM ARHGEF12 PHF13 TTC17 UBOX5-AS1 MNS1 SPATA42 FLJ45513 IKBKE HDIP1 ETV3 PIPOX ZNF570
KRT78 HOMER2 VAX2 CYTH1 SYNE2 LOC400927 BACH1 DPF1 PPP1R1B CNFN TNS2 SBK1 ENTPD5 TTPAL TBCEL MGAT4C TEAD1 ZDHHC16 DBP ZNF283 MYBPHL NUF2 SLC30A4 RUNX1 HSPH1
BEST3 MTMR9LP SF1 KCTD3 MIR3191 DIP2A DKK3 CHRM5 ACVR1B CCL4L2 STAT5A RACGAP1P1 MNAT1 UAP1 LOC100240735 PCNX1 ALLC MAPKBP1 TAF13 VENTX CCKBR CEPT1 TSNAXIP1 CLEC4E CNTN1
ANKRD45 MYO9A QSOX1 PHLPP2 SAA1 ODAD2 PIAS2 PLD4 ZBTB42 GBP5 NDUFB10 GNG3 CPNE6 ENTREP3 STXBP4 MIR4666A GPSM2 LARP4 DYSF CTDSP2 CABCOCO1 OIP5-AS1 AIPL1 MIR1908 OR2T27
FCGR2C VPS33A KRT73 MAPK8IP1 CADM1 KDM8 NDUFV1 TUBA1C COQ8B SNORD60 RPTOR SH3BGR TSEN15 RNASE12 SLC2A11 TXNL4B SAMHD1 TLE2 MIGA1 ABCC2 RRM1 SEMA4G NEK2 OR6C74 ADCK1
LOC374443 C10orf55 KIRREL3 TKFC DBNDD2 SLC2A4 MIR3162 HJV RGS1 MIR4513 HIC2 RUSF1 BICC1 PACS1 RRP7BP APOL4 MIR4632 PITPNC1 APPBP2 CRB1 MIR22 NEUROD4 PRR4 CUL2 MEX3C
MAP4K4 LIMK2 JPT2 SAMD10 TRDC GRAP GLP2R ODF2L ONECUT1 SAFB2 ATP8A2 TBC1D12 AP3B2 CCL15-CCL14 MIR636 SPMIP11 TAT BIRC5 DOK4 DCAF8 NEDD8-MDP1 RTN3 PCSK7 FAM107B RAB3IP
LACRT SERTAD1 THSD4 PGS1 SRGAP2C CLYBL PEX14 FLCN NECTIN2 TMTC1 TLN2 ARL5B KLHL29 TXNDC9 KRTAP4-9 RDH8 MTMR6 RPL27A MPZL2 SLPI ABCD3 MIR1237 BCL2L2 DHX57 HELB
PRR15L ACACA NOTCH2 BMAL1 GCH1 HMGXB4 LINC02915 ITGA8 B4GALNT3 TUBA8 UGP2 SNORA80B KCNC3 OR8H3 MIR3940 CCDC102A TMEM167B MIR1915 LOC100499489 MIR185 FLJ16779 OR1F1 APOH HROB LOC339298
TP53INP2 DOK5 CEP128 BSCL2 VPS26A OR5T2 KIF26B TAOK2 LRMDA C1QTNF12 MIR3682 KCNJ10 NAXE GNPTAB BDKRB2 BCL2L2-PABPN1 CYP19A1 CDKN2D ARHGAP27 C1S ZNF683 TBX1 ENSA EML5 RPL6
CAPN3 VPS18 ANKRD63 NT5M LETMD1 FCRL5 DLK1 EVI2A SIPA1L1 MIR4765 HSPB6 SRSF6 G6PC1 YME1L1 CTSH NCOA4 FBL SLC6A2 PLXNA2 TEKT3 MIR9-3 TDRD12 VPS36 KLK13 TEDC2
WNT9A LOC100506368 FCER1A LGALS7 CIMAP1A BNIP2 SNORA49 TBX4 ARNT2 FOXL1 LGALS7B MAPT HSF2BP NALCN-AS1 ZNF638 OR8U3 MIR548AS TRIM16 PRDM10-DT MRPL55 RNF11 PRSS27 EGLN3 LOXHD1 BICRA
PHC2 PSMA7 SCAND1 SRR EN1 MIR4264 GRHL3 LYRM9 SP6 SCARNA14 MIR3975 KCNA10 OR4D11 RDH13 FXYD7 TIE1 YJEFN3 SNTB2 KLHL11 HM13 ESR2 ELAPOR1 MTA3 LOC100129345 PSMD7
ABAT RHBDD3 C3AR1 FAM117A FAM180B SUCLG1 CBR1 HEATR5A KLHL10 NAV2-AS5 IL23R VPS72 ITFG1 GPR137 WLS PCIF1 CDH7 MAGEL2 MTHFD1 NSMCE1 KRTAP19-2 ZBTB8B OR52B6 PTTG1IP PPIB
TSGA10 LCA5L ATL1 ESS2 MNMIP1 SFR1 CYP2C8 MIR4305 SNORD12B NUP50 SCEL HOOK1 ATMIN CHAT ABHD12B ITPA EDDM3B IRX3 PITX3 PRKAR1A TCF25 ASAP2 DAOA GLIPR1L2 COQ8A
PHETA1 CDC50B P3H1 LOC440434 MIR484 SFRP5 LRIG3 MIR5698 GLIPR1L1 SNORA30 ARL14EP LOC400654 ABCC13 DTD2 EED NAV3 CLEC16A KRTAP19-6 DCD PM20D1 TMEM63A REG4 LYVE1 MIR4696 MIR3117
NLRP1 MIR1227 FCRLB PTPRO CTRB2 ZMIZ1 GRAMD2A NAT9 PROSER2-AS1 MEI1 MMP27 TMEM247 MIR3649 AMZ2 USP5 TECTB TPT1 MBD1 NUTF2 PGBDF PYM1 SLC27A5 HIGD1C ALOX5AP MIR665
YES1 NME2 PGGHG GPT2 HMGCS2 PLPP4 MIR629 ECHDC2 SLC41A2 ZNF75A LOC100129534 SNORD113-4 SNORD114-14 VAC14 CYSLTR2 TMX4 MACROD2-AS1 TGFB3 PTCSC3 MYO16-AS1 DHX32 OVCH2 CNTROB RBP5 ANKRD12
SCO1 GCNT3 ZHX3 GUCA2A NOP53 TRPC4AP CCNT1 KRTAP9-3 ARHGAP30 ADPGK-AS1 SYDE2 ULK3 PDZD7 LRRIQ1 IRAG1 ZNF485 P2RY2 CBLN2 TRIM69 GEMIN2 MYOCD MMP24 SACK1D POU4F1 CLRN3
MARCHF2 METTL9 PPP4R3A JAM3 STON1-GTF2A1L PACSIN2 DUS3L CEP350 LOC730159 PTPN5 ZNF565 GZMH MIR4713 CEP170B ITPKB ANAPC1 PITRM1 EIF6 DENND2C TNFRSF13B PHLPP1 GPD1 TRAF5 PTBP1 FERMT1
RASGRP3 MRPS26 CSNK1A1L CNTNAP5 EIF1 PRRG2 FAM216B PABPC1L CWF19L1 VASN LINC00619 ALOX15B ANKRD30B NDRG4 ANKRD16 TMCC3 IKZF4 TEX26-AS1 JRKL MIR614 MIR107 DNM2 LRRTM1 RAB4B MYOZ1
ODR4 MIR2110 CD37 CENPS-CORT FLT1 PLPPR5 GLI2 HEATR1 CTAGE7P TDRD3 EIF4G2 DNTTIP1 SNORD15B AP2A1 LOC100507634 FAM13C C19orf73 OTX1 AQP4 MAN1A2 MIR548AA1 RBM34 RAB4A STK35 SNX1
LRTM2 MIR627 MIR4731 ATE1 CDH19 VTN ERN2 LAMC1 SART3 C1QTNF1 PPP1R14B ITGA2B ANKRD20A11P MASTL APOE MIR4523 ZNF532 OR2T8 MIR4489 MBL1P ZC3H13 UBE2N GPR162 EML2 CIB2
DPF3 METTL1 GALR3 LINC00609 CDIP1 SAP18 RRN3 LPO ARGLU1 THADA SULF2 QTGAL CCDC57 COL6A1 HACD1 PPP1R36 BIVM-ERCC5 ARHGEF18 PTCD3 SSTR4 SULT6B1 PKD2L1 WDR83 PIGH CCBE1
RFX2 SSR4P1 IL1R2 LRP3 DLGAP1 PDF TAGLN2 CACUL1 KDM4D SUGP1 MS4A14 MIR3612 DHX35 RASAL2 LLPH RNF24 PMVK LRTOMT NEDD1 ZBTB40 EBF3 NAPA GSE1 TLDC2 ARID1A
RGS7 BATF3 LOC400940 ABHD13 KARS1 MGC15885 KRTAP9-2 IRAK4 MTA2 MIR9-3HG CCDC9 C11orf65 NPAS3 TNRC6A ANKRD52 GRASLND IPMK CBR3-AS1 SOD1 GPR161 DEFB119 DLG4 KCNAB2 CD93 OR9K2
OR5D18 TAS2R9 MRPS6 BDNF-AS NKAPD1 SLC30A3 NME1 POLR3F TSHZ2 MRPL38 HS3ST3A1 NLRP4 GORAB L2HGDH BAIAP3 ST7L LIMS1 RPL3 CCSER2 FOLR1 GRIN2A ZCCHC14 LINC00671 MIR5191 XKR8
BAHD1 GOLGA5 DLX4 CLDND2 CCND1 CHST4 DPP10 P2RX3 MIR381 CTDSPL2 GALNT14 PFKP FLJ16124 WDR54 PPP1R1A KRT33A PHF12 UROD ADGRB2 LINC00486 LOC339166 RFXANK GRIN2D CORO7-PAM16 CIB1
TEP1 ATP8B2 VPS45 MIR3177 ANGPTL5 LCE2A LOC729987 KIF16B SNN MAST1 INPP5B ANKRD1 DPM1 MIR137 FSD2 ACSF3 MYL6 CYTH4 ZNF697 ACTN2 PEX13 CEACAM5 RIIAD1 ETV2 BPIFC
LOC100289092 PTPN1 RXFP2 SNORD25 SEMA6C NBL1 PRKD3 SERP2 DLEU7 MSLN GDI2 TAS1R2 ADAM12 ARPIN-AP3S2 OVOS2P GRIN2C GCOM1 GRAMD1B RCC1 NKIRAS2 PSME3IP1 LOC100289473 PLEKHH1 CKAP2 SLC19A2
LRRC25 SP2 LIAT1 GOSR2 LINC00640 SIPA1L2 ANGPTL7 ADAM11 AAK1 OR2AG1 MIR142 FBXO34 CIC COPB1 RNU6-53P LOC285000 RARA MICALL1 PPP6R2 PLK5 DYM PRNT CSDE1 FABP3 LMF1
ZFP91-CNTF SPTBN2 TPGS2 JAKMIP3 DTWD1 USP8 RNFT1 SLAMF1 DSG1 OR4S1 TNRC6B DNAJA1P5 CFAP70 TUBGCP2 GGA1 PHLDA1 PTCH2 PER1 PRKCQ-AS1 DDX59 COLGALT1 MPP2 REG3A S100A11 INPP4A
KRTAP4-5 FSD1 TMEM239 SH3BP1 CCL5 CNGA3 MAPRE2 KDM3A B4GALT3 KCTD2 KIRREL1 PLEKHG6 RAB22A LINC00487 TARS3 METTL3 CSNK1G1 KNSTRN AKAP5 PTMS ZMYM6 RAB11FIP3 ATXN7L2 RYR2 SLIRP-OT1
TMEM253 FLI1 CBLIF SNORA1 UTP14C SH2B3 CASTOR1 LINC01630 PLCB3 SCNN1B OR5L1 EXOSC10 CACNA1C-IT3 EPHB2 PLAAT5 HOXB-AS1 NAGPA CARS2 ZNF613 DNASE1 ADCYAP1 SPART HSPA14 CEBPA EIF3G
MYH6 SNORD38B TMPRSS6 TRIP10 CFAP298 NANOG CCDC142 APLP2 FBXL3 MCU COL16A1 GLUD1 HERC2 RAC3 TMEM59 ABCC9 ACP4 WNT8B EXOSC5 LRP6 FNTB RUFY2 LRP8 AFG3L1P GALR2
LINC00426 DCLK1 S1PR1 RIPK3 MIR5693 GGCX H19 PTGS2 USP7 RIPOR3 CALR KCNK2 OPALIN METTL22 FIRRM CDK5RAP3 CDH5 ARHGAP20 ZNF319 PTOV1 CABIN1 FLJ37201 GXYLT1 RNASE4 ATP2B4
IFNL4 SLC37A4 SBF2-AS1 SIRPB2 UBALD2 GPR83 AGRN GUCY1B2 CAPRIN2 SPATA21 KRTAP27-1 PDE4A RAB25 SLC39A6 GSDMA ITSN2 MIR5189 LRRN4 TGFB1I1 SNORA9 TNK1 HK1 FER1L5 DNHD1 KRTAP13-2
MEDAG CFH SNORA54 AKAP11 WIF1 SNORD42A EYA3 FAM53B CSTF3-DT OPRD1 CPNE1 GBP7 PATL2 SOX6 LOC100128398 HAAO POLR1A TMEM208 SCNN1A RAB42 TNFRSF13C MIR4434 FGF4 SNORA19 PCLAF
MTHFSD HOXB3 CDC73 NFATC1 GPR19 DNAJC14 ETV6 OAZ3 ABCC6 LMO4 PARP2 ELAC1 CALCA PCSK4 CTSF MIR662 GGN ARHGEF19 YWHAH MIR1193 SCAMP3 LILRA5 NRGN NRXN2 COL9A2
PPFIA4 CBX4 SMCO4 PGAM1P5 MARK4 OTUD7A RGR STAT6 VWF CLN6 ZFP91 RALGAPA2 TRABD2A MIR493 SLC14A1 NADSYN1 MIR9-1 MIR1252 SLCO1C1 RNF2 LRRC71 ANO3 TANGO2 P2RX6 TRMT2A
PCNX2 SPIRE2 CCDC137 ARL4D IPO9 LRRC39 MAP1LC3B2 NINL TCF4 ARID5B TIPIN CLTCL1 NOX5 THAP8 DPCD TMEM51 POLR2A SLC39A11 ELP4 TLCD3A PLB1 EFNB2 FAM161B TRIM6 BORCS8
FXR2 ERRFI1 IMPA2 CNNM2 PAK6 PHYHIPL TTBK2 ANKS1B CTDP1 PBXIP1 MIR210 PYROXD2 HTR3B BAHCC1 KANSL1 RLF GDAP1L1 SFTA1P SNORD94 SLC35F5 IFNAR1 RBM25 WDR20 PAX6 VWA3B
RHBG FEZ1 METTL15 SCARNA15 OIP5 MACROD2 PLCZ1 SLITRK6 GBP3 EVL CENATAC BLMH OR2G2 SLC2A5 SMC6 MIR378C PAX6-AS1 CHGB CD300LB MIR326 CATSPER1 CNNM1 KRTAP4-6 LOC100506274 RFC3
